Disease: autosomal recessive limb-girdle muscular dystrophy type 2P
Species: Danio rerio
Database: Alliance of Genome Resources disease annotations
Description: An autosomal recessive limb-girdle muscular dystrophy that has material basis in homozygous mutation in the gene encoding alpha-dystroglycan (DAG1) on chromosome 3p21.
Identifier: DOID:0110293
Synonyms: LGMD2P; MDDGC9; muscular dystrophy-dystroglycanopathy (limb-girdle) type C9; MUSCULAR DYSTROPHY-DYSTROGLYCANOPATHY, LIMB-GIRDLE, DAG1-RELATED; muscular dystrophy, limb-girdle, type 2P
Parent terms: is a autosomal recessive limb-girdle muscular dystrophy; is a muscular dystrophy-dystroglycanopathy; is a intellectual disability
Evidence codes: IEA electronic annotation

Associated genes (1):
- dag1 (dystroglycan 1): implicated via orthology, IEA based on DAG1 (Hsa), Dag1 (Mmu)
